abnormal acroplaxome morphology
Mus musculus, Mouse Genome Informatics, Mammalian Phenotype annotations of single-gene genotypes

any structural anomaly of the F-actin-keratin cytoskeletal plate limited by a desmosome-like marginal ring that anchors the developing acrosome to the nuclear envelope and is thought to play a pivotal role in acrosome biogenesis and spermatid head shaping

Identifier: MP:0030980
Parent terms: is a abnormal sperm head morphology

Genes whose perturbation gives this phenotype (8):
- Agfg1 (ArfGAP with FG repeats 1): Agfg1<tm1Jvd>/Agfg1<tm1Jvd> PMID:14724135
- Ccdc157 (coiled-coil domain containing 157): Ccdc157<em1Ymxi>/Ccdc157<em1Ymxi> PMID:38509755
- Ccdc181 (coiled-coil domain containing 181): Ccdc181<em1Qsh>/Ccdc181<em1Qsh> PMID:39245650
- Ccdc28a (coiled-coil domain containing 28A): Ccdc28a<em1Lwa>/Ccdc28a<em1Lwa> PMID:38597936
- Fads2 (fatty acid desaturase 2): Fads2<tm1Mtna>/Fads2<tm1Mtna> PMID:21653892
- Hipk4 (homeodomain interacting protein kinase 4): Hipk4<tm1b(KOMP)Mbp>/Hipk4<tm1b(KOMP)Mbp> PMID:32163033
- Spata46 (spermatogenesis associated 46): Spata46<tm1Itl>/Spata46<tm1Itl> PMID:27488028
- Vps13b (vacuolar protein sorting 13B): Vps13b<tm1.2Ics>/Vps13b<tm1.2Ics> PMID:31218450
